Organism: Homo sapiens
Source: DSigDB
Evidence: approved drug, ChEMBL activity

Targets (9):
- ATAD5 (ATPase family AAA domain containing 5): Potency 145.8 nM
- GMNN (geminin DNA replication inhibitor): Potency 206.0 nM; Potency 65.1 nM
- IDH1 (isocitrate dehydrogenase (NADP(+)) 1): Potency 206.0 nM
- NFE2L2 (NFE2 like bZIP transcription factor 2): Potency 16.4 nM
- NR3C1 (nuclear receptor subfamily 3 group C member 1): Potency 354.8 nM
- SMAD3 (SMAD family member 3): Potency 1258.9 nM
- STAT3 (signal transducer and activator of transcription 3): IC50 700.0 nM
- TOP2A (DNA topoisomerase II alpha)
- TOP2B (DNA topoisomerase II beta)

Compound: digitoxin
